Organism: Homo sapiens
Source: Harmonizome dataset Phosphosite Textmining Biological Term Annotations
Set type: biological term
Association: protein-biological term associations by occurrence of biological term in abstracts of publications describing phosphosite on protein
Measurement: association by text-mining

Genes (92):
- ACACA (acetyl-CoA carboxylase alpha)
- ACACB (acetyl-CoA carboxylase beta)
- ACO1 (aconitase 1)
- AKT1 (AKT serine/threonine kinase 1)
- AQP2 (aquaporin 2)
- ASS1 (argininosuccinate synthase 1)
- ATF2 (activating transcription factor 2)
- BAD (BCL2 associated agonist of cell death)
- BCL2 (BCL2 apoptosis regulator)
- CALM1 (calmodulin 1)
- CAMK2A (calcium/calmodulin dependent protein kinase II alpha)
- CAV1 (caveolin 1)
- CDK1 (cyclin dependent kinase 1)
- CEBPB (CCAAT enhancer binding protein beta)
- CREB1 (cAMP responsive element binding protein 1)
- CTNNB1 (catenin beta 1)
- EGFR (epidermal growth factor receptor)
- EIF2AK2 (eukaryotic translation initiation factor 2 alpha kinase 2)
- ELK1 (ETS transcription factor ELK1)
- ESR1 (estrogen receptor 1)
- FLT1 (fms related receptor tyrosine kinase 1)
- FOXO1 (forkhead box O1)
- GCH1 (GTP cyclohydrolase 1)
- GLO1 (glyoxalase I)
- GRIN1 (glutamate ionotropic receptor NMDA type subunit 1)
- GRIN2B (glutamate ionotropic receptor NMDA type subunit 2B)
- GSK3A (glycogen synthase kinase 3 alpha)
- GSK3B (glycogen synthase kinase 3 beta)
- GUCY1A1 (guanylate cyclase 1 soluble subunit alpha 1)
- GUCY1B1 (guanylate cyclase 1 soluble subunit beta 1)
- H3C1 (H3 clustered histone 1)
- HSP90AB1 (heat shock protein 90 alpha family class B member 1)
- HSPB6 (heat shock protein family B (small) member 6)
- IKBKB (inhibitor of nuclear factor kappa B kinase subunit beta)
- INSR (insulin receptor)
- IRS1 (insulin receptor substrate 1)
- JAK1 (Janus kinase 1)
- JAK2 (Janus kinase 2)
- JUN (Jun proto-oncogene, AP-1 transcription factor subunit)
- KCNK2 (potassium two pore domain channel subfamily K member 2)
- KDR (kinase insert domain receptor)
- MAP2K1 (mitogen-activated protein kinase kinase 1)
- MAP2K2 (mitogen-activated protein kinase kinase 2)
- MAPK1 (mitogen-activated protein kinase 1)
- MAPK14 (mitogen-activated protein kinase 14)
- MAPK3 (mitogen-activated protein kinase 3)
- MAPK7 (mitogen-activated protein kinase 7)
- MAPK8 (mitogen-activated protein kinase 8)
- MAPT (microtubule associated protein tau)
- MBP (myelin basic protein)
- MTOR (mechanistic target of rapamycin kinase)
- MYL12B (myosin light chain 12B)
- NFKBIA (NFKB inhibitor alpha)
- NOS1 (nitric oxide synthase 1)
- NOS2 (nitric oxide synthase 2)
- NOS3 (nitric oxide synthase 3)
- NTRK1 (neurotrophic receptor tyrosine kinase 1)
- NTRK2 (neurotrophic receptor tyrosine kinase 2)
- PDLIM2 (PDZ and LIM domain 2)
- PDPK1 (3-phosphoinositide dependent protein kinase 1)
- PIAS1 (protein inhibitor of activated STAT 1)
- PIK3R1 (phosphoinositide-3-kinase regulatory subunit 1)
- PKD2 (polycystin 2, transient receptor potential cation channel)
- PLCB3 (phospholipase C beta 3)
- PLCG1 (phospholipase C gamma 1)
- PLN (phospholamban)
- PPP1R12A (protein phosphatase 1 regulatory subunit 12A)
- PPP1R14A (protein phosphatase 1 regulatory inhibitor subunit 14A)
- PPP1R1B (protein phosphatase 1 regulatory inhibitor subunit 1B)
- PRKAA1 (protein kinase AMP-activated catalytic subunit alpha 1)
- PRKAA2 (protein kinase AMP-activated catalytic subunit alpha 2)
- PRKCA (protein kinase C alpha)
- PRKCB (protein kinase C beta)
- PRKCQ (protein kinase C theta)
- PRKCZ (protein kinase C zeta)
- PRKG1 (protein kinase cGMP-dependent 1)
- RAP1GAP2 (RAP1 GTPase activating protein 2)
- RELA (RELA proto-oncogene, NF-kB subunit)
- RHOA (ras homolog family member A)
- RPS6KB1 (ribosomal protein S6 kinase B1)
- SOCS3 (suppressor of cytokine signaling 3)
- SRC (SRC proto-oncogene, non-receptor tyrosine kinase)
- STAT1 (signal transducer and activator of transcription 1)
- STAT3 (signal transducer and activator of transcription 3)
- STK11 (serine/threonine kinase 11)
- SYK (spleen associated tyrosine kinase)
- TBXA2R (thromboxane A2 receptor)
- TNNI3 (troponin I3, cardiac type)
- TP53 (tumor protein p53)
- TRPC6 (transient receptor potential cation channel subfamily C member 6)
- TTN (titin)
- VASP (vasodilator stimulated phosphoprotein)

Gene list: nitric-oxide
